Square-wave jerks
Homo sapiens, Human Phenotype Ontology gene annotations

Square wave jerks are saccadic eye movements which, when recorded with open eyes are considered to be a pathological sign, caused by fixation instability, and pointing to a central neurological lesion.

Identifier: HP:0025402
Parent terms: is a Saccadic intrusion

Genes with this phenotype in their diseases (3):
- FXN (frataxin): Friedreich ataxia (ORPHA:95, occasional)
- SYNE1 (spectrin repeat containing nuclear envelope protein 1): Autosomal recessive ataxia, Beauce type (ORPHA:88644, occasional)
- VPS13A (vacuolar protein sorting 13 homolog A): Choreoacanthocytosis (ORPHA:2388, frequent)
